Positive Regulation of Phospholipid Biosynthetic Process (GO:0071073)
Homo sapiens, Enrichr library GO Biological Process 2026

Set type: genes annotated to a Gene Ontology biological process
Resource: http://www.geneontology.org/

Genes (9):
- PITPNM1 (phosphatidylinositol transfer protein membrane associated 1)
- PITPNM2 (phosphatidylinositol transfer protein membrane associated 2)
- CHP1 (calcineurin like EF-hand protein 1)
- NR1H4 (nuclear receptor subfamily 1 group H member 4)
- DGKH (diacylglycerol kinase eta)
- FABP3 (fatty acid binding protein 3)
- PLCH2 (phospholipase C eta 2)
- ACSL3 (acyl-CoA synthetase long chain family member 3)
- XBP1 (X-box binding protein 1)
